# Kinesins

Organism: Rattus norvegicus
Source: Reactome, Enrichment Map gene sets
Note: members projected from human orthologs

Genes (42):
- Kif19 (kinesin family member 19)
- Klc3 (kinesin light chain 3)
- Kif26a (kinesin family member 26A)
- Kif2a (kinesin family member 2A)
- Kif18a (kinesin family member 18A)
- Kif1b (kinesin family member 1B)
- Kif4a (kinesin family member 4A)
- Kif27 (kinesin family member 27)
- Klc4 (kinesin light chain 4)
- Kifc1 (kinesin family member C1)
- Kif3b (kinesin family member 3B)
- Kif3a (kinesin family member 3a)
- Kifc2 (kinesin family member C2)
- Kif12 (kinesin family member 12)
- Cenpe (centromere protein E)
- Kif22 (kinesin family member 22)
- Kif15 (kinesin family member 15)
- Kif2b (kinesin family member 2B)
- Kif16b (kinesin family member 16B)
- Klc2 (kinesin light chain 2)
- Kif28 (kinesin family member 28)
- Kif23 (kinesin family member 23)
- Kif5b (kinesin family member 5B)
- Kif21b (kinesin family member 21B)
- Kif11 (kinesin family member 11)
- Kif3c (kinesin family member 3C)
- Kif13b (kinesin family member 13B)
- Kif21a (kinesin family member 21A)
- Kif9 (kinesin family member 9)
- Kif4b (kinesin family member 4B)
- Kif20a (kinesin family member 20A)
- Racgap1 (Rac GTPase-activating protein 1)
- Kif18b (kinesin family member 18B)
- Klc1 (kinesin light chain 1)
- Kif26b (kinesin family member 26B)
- Kif6 (kinesin family member 6)
- Kifap3 (kinesin-associated protein 3)
- Kif2c (kinesin family member 2C)
- Kif1c (kinesin family member 1C)
- Kif20b (kinesin family member 20B)
- Kif1a (kinesin family member 1A)
- Kif5a (kinesin family member 5A)

Identifier: R-RNO-983189.1
